Organism: Mus musculus
Source: miEAA, TransmiR Transcription factors precursor

microRNAs (73):
- mmu-mir-101c
- mmu-mir-12193
- mmu-mir-12201
- mmu-mir-12206
- mmu-mir-1306
- mmu-mir-142b
- mmu-mir-144
- mmu-mir-146b
- mmu-mir-15b
- mmu-mir-16-2
- mmu-mir-17
- mmu-mir-18a
- mmu-mir-191
- mmu-mir-1927
- mmu-mir-1956
- mmu-mir-1966
- mmu-mir-1967
- mmu-mir-19a
- mmu-mir-19b-1
- mmu-mir-20a
- mmu-mir-21a
- mmu-mir-3064
- mmu-mir-3103
- mmu-mir-324
- mmu-mir-343
- mmu-mir-3473f
- mmu-mir-3618
- mmu-mir-425
- mmu-mir-451a
- mmu-mir-491
- mmu-mir-5620
- mmu-mir-5627
- mmu-mir-6236
- mmu-mir-6244
- mmu-mir-6369
- mmu-mir-6376
- mmu-mir-6418
- mmu-mir-652
- mmu-mir-677
- mmu-mir-6900
- mmu-mir-6907
- mmu-mir-6910
- mmu-mir-6911
- mmu-mir-6913
- mmu-mir-6921
- mmu-mir-6922
- mmu-mir-693
- mmu-mir-6930
- mmu-mir-6952
- mmu-mir-6955
- mmu-mir-6966
- mmu-mir-6980
- mmu-mir-6981
- mmu-mir-6987
- mmu-mir-702
- mmu-mir-7024
- mmu-mir-7026
- mmu-mir-7028
- mmu-mir-7036b
- mmu-mir-7052
- mmu-mir-706
- mmu-mir-7063
- mmu-mir-707
- mmu-mir-7073
- mmu-mir-7082
- mmu-mir-7084
- mmu-mir-7237
- mmu-mir-7647
- mmu-mir-7667
- mmu-mir-7674
- mmu-mir-7687
- mmu-mir-8116
- mmu-mir-92a-1

microRNA set: Myb
